Gastrointestinal stromal tumor
Homo sapiens, miEAA, MNDR precursor

microRNAs (14):
- hsa-mir-92a-1
- hsa-mir-186
- hsa-mir-222
- hsa-mir-21
- hsa-mir-20a
- hsa-mir-17
- hsa-mir-320a
- hsa-mir-19a
- hsa-mir-152
- hsa-mir-494
- hsa-mir-19b-1
- hsa-mir-210
- hsa-mir-374b
- hsa-mir-221
